Gene group: Mechanosensitive ion channel subunits (MECHO)
Species: Drosophila melanogaster
Database: FlyBase gene groups
Identifier: FBgg0001935
Parent terms: subgroup of Ion channels by gating mechanism (GIC)
Child terms with annotated genes: Piezo ion channels (PIEZO) (2); Tmem63 mechanically activated ion channel subunits (MA63) (1); Mechanosensitive pickpocket ion channels (MECH-PPK) (5); Transmembrane channel-like family subunits (TMCL) (1); Mechanosensitive transient receptor potential ion channels (MECH-TRP) (6)

Piezo ion channels (PIEZO) (2):
Piezo, Pzl

Tmem63 mechanically activated ion channel subunits (MA63) (1):
- Tmem63 (Transmembrane protein 63)

Mechanosensitive pickpocket ion channels (MECH-PPK) (5):
- ppk (pickpocket)
- ppk19 (pickpocket 19)
- ppk30 (pickpocket 30)
- rpk (ripped pocket)
- ppk26 (pickpocket 26)

Transmembrane channel-like family subunits (TMCL) (1):
Tmc

Mechanosensitive transient receptor potential ion channels (MECH-TRP) (6):
brv1, iav, nan, nompC, pain, Trpgamma
